PMC6463592-JO2019-1654724.nxml--down Gene
Homo sapiens, Enrichr library Rummagene signatures

Study: PMC6463592
Set type: gene sets mined from supplementary tables of open-access papers
Resource: https://rummagene.com/

Labelled down (45):
- ALMS1 (ALMS1 centrosome and basal body associated protein)
- AP1S3 (adaptor related protein complex 1 subunit sigma 3)
- ARF3 (ARF GTPase 3)
- ATP10D (ATPase phospholipid transporting 10D (putative))
- CALR (calreticulin)
- CCDC30 (coiled-coil domain containing 30)
- CDC42EP2 (CDC42 effector protein 2)
- COLQ (collagen like tail subunit of asymmetric acetylcholinesterase)
- COP1 (COP1 E3 ubiquitin ligase)
- CSNK1G1 (casein kinase 1 gamma 1)
- CSNK2A2 (casein kinase 2 alpha 2)
- DHX9 (DExH-box helicase 9)
- EPG5 (ectopic P-granules 5 autophagy tethering factor)
- FRY (FRY microtubule binding protein)
- GLS (glutaminase)
- GNG5 (G protein subunit gamma 5)
- GNG5B (G protein subunit gamma 5B)
- HSD17B12 (hydroxysteroid 17-beta dehydrogenase 12)
- IFI30 (IFI30 lysosomal thiol reductase)
- IFITM10 (interferon induced transmembrane protein 10)
- INSL3 (insulin like 3)
- KCNIP3 (potassium voltage-gated channel interacting protein 3)
- MAVS (mitochondrial antiviral signaling protein)
- NAPRT (nicotinate phosphoribosyltransferase)
- NINJ1 (ninjurin 1)
- NUMBL (NUMB like endocytic adaptor protein)
- PARP11 (poly(ADP-ribose) polymerase family member 11)
- PHC3 (polyhomeotic homolog 3)
- PPP6R3 (protein phosphatase 6 regulatory subunit 3)
- PSPH (phosphoserine phosphatase)
- RNF112 (ring finger protein 112)
- RPL14 (ribosomal protein L14)
- RPS3 (ribosomal protein S3)
- RRM2 (ribonucleotide reductase regulatory subunit M2)
- SIMC1 (SUMO interacting motifs containing 1)
- SMU1 (SMU1 DNA replication regulator and spliceosomal factor)
- SRGAP2 (SLIT-ROBO Rho GTPase activating protein 2)
- STK40 (serine/threonine kinase 40)
- TACC3 (transforming acidic coiled-coil containing protein 3)
- TMEM120A (transmembrane protein 120A)
- TPTE (transmembrane phosphatase with tensin homology)
- TPTE2 (transmembrane phosphoinositide 3-phosphatase and tensin homolog 2)
- UCN2 (urocortin 2)
- USP9Y (ubiquitin specific peptidase 9 Y-linked)
- ZNF318 (zinc finger protein 318)
